# cenpe

Organism: Homo sapiens
Source: Harmonizome dataset GeneRIF Biological Term Annotations
Set type: biological term
Association: gene-biological term associations from literature-supported statements describing functions of genes
Measurement: association by literature curation

centromere protein E, 312kDa. Centrosome-associated protein E (CENPE) is a kinesin-like motor protein that accumulates in the G2 phase of the cell cycle. Unlike other centrosome-associated proteins, it is not present during interphase and first appears at the centromere region of chromosomes during prometaphase. This protein is required for stable spindle microtubule capture at kinetochores which is a necessary step in chromosome alignment during prometaphase. This protein also couples chromosome position to microtubule depolymerizing activity. Alternative splicing results in multiple transcript variants encoding distinct protein isoforms. [provided by RefSeq, Nov 2014] (NCBI Entrez Gene Database, 1062)

Genes (15):
SEPTIN2, KRAS, AURKB, BUB1B, NUF2, NDC80, PSRC1, KNSTRN, SEPTIN7, KIF2C, CENPF, KIFC1, CENPE, KIF18A, ERH
